fructose transmembrane transporter activity
Rattus norvegicus, Gene Ontology annotations

Enables the transfer of fructose from one side of a membrane to the other. Fructose exists in a open chain form or as a ring compound. D-fructose is the sweetest of the sugars and is found free in a large number of fruits and honey.

Identifier: GO:0005353
Synonyms: fructose permease activity; fructose porter activity
Parent terms: is a hexose transmembrane transporter activity
Child terms with annotated genes: fructose:sodium symporter activity (1)
Aspect: molecular function
Evidence codes: IBA biological aspect of ancestor; IDA direct assay; IEA electronic annotation; ISO sequence orthology; ISS sequence or structural similarity

Genes annotated directly (5):
- Slc2a2 (solute carrier family 2 member 2): enables, ISS; ISO
- Slc2a5 (solute carrier family 2 member 5): enables, IDA PMID:9820812; IEA; IBA; ISO
- Slc2a7 (solute carrier family 2 member 7): enables, ISO
- Slc2a8 (solute carrier family 2 member 8): enables, ISS; IEA; ISO
- Slc2a9 (solute carrier family 2 member 9): enables, ISO

Shown not to apply (3):
- Slc2a3 (solute carrier family 2 member 3): enables, ISS; ISO
- Slc2a7 : enables, ISS; ISO
- Slc2a9 : enables, ISO

Further genes annotated to more specific terms (1):
- Slc5a10 (solute carrier family 5 member 10)
